# increased stomach pH

Organism: Rattus norvegicus
Source: Rat Genome Database, Mammalian Phenotype annotations

change in the function of the secretory and buffer systems of the stomach that control the relative acidity or alkalinity, such that the acidity is decreased, as indicated by the decreased concentration of hydrogen ion

Genes whose perturbation gives this phenotype (1):
- Kcnq1 (potassium voltage-gated channel subfamily Q member 1): PMID:16368876

Identifier: MP:0008006
Synonyms: elevated stomach pH
Parent terms: is a abnormal stomach pH
